Organism: Mus musculus
Source: Enrichr library MGI Mammalian Phenotype Level 4 2024
Set type: genes associated with a phenotype
Resource: http://www.informatics.jax.org/

Genes (36):
- Pax5 (paired box 5)
- Zap70 (zeta-chain (TCR) associated protein kinase)
- Ctss (cathepsin S)
- Cd79a (CD79A antigen (immunoglobulin-associated alpha))
- Lig4 (ligase IV, DNA, ATP-dependent)
- Prkcb (protein kinase C, beta)
- Cr2 (complement receptor 2)
- Lmbr1l (limb region 1 like)
- Zeb1 (zinc finger E-box binding homeobox 1)
- Tnfsf13b (tumor necrosis factor (ligand) superfamily, member 13b)
- Elmo1 (engulfment and cell motility 1)
- Fasl (Fas ligand)
- Itgb2 (integrin beta 2)
- Prkcq (protein kinase C, theta)
- Pnp (purine-nucleoside phosphorylase)
- Trp53bp1 (transformation related protein 53 binding protein 1)
- Prkdc (protein kinase, DNA activated, catalytic polypeptide)
- Vav1 (vav guanine nucleotide exchange factor 1)
- Dock8 (dedicator of cytokinesis 8)
- Rorc (RAR-related orphan receptor gamma)
- Atm (ataxia telangiectasia mutated)
- Jak3 (Janus kinase 3)
- Themis (thymocyte selection associated)
- Rac2 (Rac family small GTPase 2)
- Cd40 (CD40 antigen)
- Rel (Rel proto-oncogene, NFKB subunit)
- Traf3 (TNF receptor-associated factor 3)
- Mzb1 (marginal zone B and B1 cell-specific protein 1)
- Stk4 (serine/threonine kinase 4)
- Tnfrsf1a (tumor necrosis factor receptor superfamily, member 1a)
- Lyn (Lyn proto-oncogene, Src family tyrosine kinase)
- Malt1 (MALT1 paracaspase)
- Ciita (class II transactivator)
- Cd4 (CD4 antigen)
- Nfkb1 (nuclear factor of kappa light polypeptide gene enhancer in B cells 1, p105)
- SLFN12

Gene list: Impaired Humoral Immune Response MP:0020154
